# abdominal 4 segment border muscle cell

Organism: Drosophila melanogaster
Source: FlyBase phenotype annotations (phenotypic class, or the anatomical structure affected)

Any muscle cell (FBbt:00005074) that is part of some abdominal 4 segment border muscle (FBbt:00058617).

Genes whose perturbation gives this phenotype (5):
- numb (numb): numb<1> PMID:9428422
- Tig (Tiggrin): Tig<x> PMID:9521906
- mys (myospheroid): mys<11> PMID:8026331
- insc (inscuteable): insc<3> PMID:9347916
- if (inflated): if<B4> PMID:8026331

Identifier: FBbt:00000806
Synonyms: A4 SBM cell
Parent terms: is a A1-7 segment border muscle cell; is a abdominal 4 lateral transverse muscle cell; part of abdominal 4 segment border muscle
